GO term: D-ribulose-phosphate 3-epimerase activity
Species: Sus scrofa
Database: Gene Ontology annotations
Description: Catalysis of the reaction: D-ribulose 5-phosphate = D-xylulose 5-phosphate.
Identifier: GO:0004750
Parent terms: is a racemase and epimerase activity, acting on carbohydrates and derivatives
Aspect: molecular function
Evidence codes: IBA biological aspect of ancestor; IEA electronic annotation

Genes annotated directly (2):
- A0A287B063: enables, IEA
- RPE (ribulose-5-phosphate-3-epimerase): enables, IEA; IBA
